Disease: congenital disorder of glycosylation type IIe
Species: Homo sapiens
Database: Alliance of Genome Resources disease annotations
Description: A congenital disorder of glycosylation type II that has material basis in a mutation of the COG7 gene on chromosome 16p12.2.
Identifier: DOID:0070257
Synonyms: carbohydrate deficient glycoprotein syndrome type IIe; CDG2E; CDG IIE; CDGIIE; CDG syndrome type IIe; COG7-CDG
Parent terms: is a congenital disorder of glycosylation type II; is a autosomal recessive disease
Evidence codes: IAGP association of genotype and phenotype; IEA electronic annotation

Associated genes (1):
- COG7 (component of oligomeric golgi complex 7): implicated via orthology, IEA based on Cog7 (Dme) | implicated, IAGP
